ATM
Homo sapiens, Harmonizome dataset Kinase Library Serine Threonine Kinome Atlas

ATM serine/threonine kinase. The protein encoded by this gene belongs to the PI3/PI4-kinase family. This protein is an important cell cycle checkpoint kinase that phosphorylates; thus, it functions as a regulator of a wide variety of downstream proteins, including tumor suppressor proteins p53 and BRCA1, checkpoint kinase CHK2, checkpoint proteins RAD17 and RAD9, and DNA repair protein NBS1. This protein and the closely related kinase ATR are thought to be master controllers of cell cycle checkpoint signaling pathways that are required for cell response to DNA damage and for genome stability. Mutations in this gene are associated with ataxia telangiectasia, an autosomal recessive disorder. [provided by RefSeq, Aug 2010] (NCBI Entrez Gene Database, 472)

Set type: kinase
Association: substrate-kinase associations from high-thorughput phosphoproteomics data
Measurement: protein phosphorylation by PSPA

Genes (100):
- TERF2 (telomeric repeat binding factor 2)
- VEPH1 (ventricular zone expressed PH domain containing 1)
- HUWE1 (HECT, UBA and WWE domain containing E3 ubiquitin protein ligase 1)
- RPAP3 (RNA polymerase II associated protein 3)
- EPS8L2 (EPS8 signaling adaptor L2)
- ANKRD26 (ankyrin repeat domain 26)
- N4BP2 (NEDD4 binding protein 2)
- E2F7 (E2F transcription factor 7)
- AKAP12 (A-kinase anchoring protein 12)
- ARHGEF5 (Rho guanine nucleotide exchange factor 5)
- ZCCHC2 (zinc finger CCHC-type containing 2)
- LASP1 (LIM and SH3 protein 1)
- PPP1R1B (protein phosphatase 1 regulatory inhibitor subunit 1B)
- MARCHF3 (membrane associated ring-CH-type finger 3)
- RASSF6 (Ras association domain family member 6)
- MDM2 (MDM2 proto-oncogene)
- TJP1 (tight junction protein 1)
- KAT5 (lysine acetyltransferase 5)
- TACC1 (transforming acidic coiled-coil containing protein 1)
- ATF1 (activating transcription factor 1)
- SLC39A6 (solute carrier family 39 member 6)
- TAOK3 (TAO kinase 3)
- CMYA5 (cardiomyopathy associated 5)
- MARCHF7 (membrane associated ring-CH-type finger 7)
- FNBP1 (formin binding protein 1)
- P3H3 (prolyl 3-hydroxylase 3)
- GCFC2 (GC-rich sequence DNA-binding factor 2)
- CARMIL1 (capping protein regulator and myosin 1 linker 1)
- AATF (apoptosis antagonizing transcription factor)
- TBC1D30 (TBC1 domain family member 30)
- SF3B2 (splicing factor 3b subunit 2)
- ARHGEF35 (Rho guanine nucleotide exchange factor 35)
- CEP164 (centrosomal protein 164)
- SEMA4D (semaphorin 4D)
- ZC3HAV1 (zinc finger CCCH-type containing, antiviral 1)
- USP1 (ubiquitin specific peptidase 1)
- THOC5 (THO complex subunit 5)
- GLI1 (GLI family zinc finger 1)
- AR (androgen receptor)
- P3H1 (prolyl 3-hydroxylase 1)
- SMARCAD1 (SNF2 related chromatin remodeling ATPase with DExD box 1)
- PIGX (phosphatidylinositol glycan anchor biosynthesis class X)
- ZNF594 (zinc finger protein 594)
- BID (BH3 interacting domain death agonist)
- ICE2 (interactor of little elongation complex ELL subunit 2)
- BAZ2A (bromodomain adjacent to zinc finger domain 2A)
- CGNL1 (cingulin like 1)
- UIMC1 (ubiquitin interaction motif containing 1)
- CFTR (CF transmembrane conductance regulator)
- CEP162 (centrosomal protein 162)
- MAP1A (microtubule associated protein 1A)
- MTFR1 (mitochondrial fission regulator 1)
- CNOT12 (CCR4-NOT transcription complex subunit 12)
- DNA2 (DNA replication helicase/nuclease 2)
- POF1B (POF1B actin binding protein)
- DHX9 (DExH-box helicase 9)
- SPTBN1 (spectrin beta, non-erythrocytic 1)
- RREB1 (ras responsive element binding protein 1)
- DHPS (deoxyhypusine synthase)
- ZHX3 (zinc fingers and homeoboxes 3)
- PRUNE1 (prune exopolyphosphatase 1)
- PTGES3 (prostaglandin E synthase 3)
- AHCTF1 (AT-hook containing transcription factor 1)
- ATAD5 (ATPase family AAA domain containing 5)
- EDC4 (enhancer of mRNA decapping 4)
- USP15 (ubiquitin specific peptidase 15)
- KLC4 (kinesin light chain 4)
- FAM91A1 (family with sequence similarity 91 member A1)
- HERC1 (HECT and RLD domain containing E3 ubiquitin protein ligase family member 1)
- KIAA1217 (KIAA1217)
- COL17A1 (collagen type XVII alpha 1 chain)
- CLSPN (claspin)
- RFC1 (replication factor C subunit 1)
- PAGE1 (PAGE family member 1)
- TMEM51 (transmembrane protein 51)
- JCAD (junctional cadherin 5 associated)
- ADAMTS19 (ADAM metallopeptidase with thrombospondin type 1 motif 19)
- EYA4 (EYA transcriptional coactivator and phosphatase 4)
- MAST2 (microtubule associated serine/threonine kinase 2)
- NUMA1 (nuclear mitotic apparatus protein 1)
- SPAG9 (sperm associated antigen 9)
- RAD50 (RAD50 double strand break repair protein)
- INTS1 (integrator complex subunit 1)
- ETV6 (ETS variant transcription factor 6)
- IKZF1 (IKAROS family zinc finger 1)
- CREB1 (cAMP responsive element binding protein 1)
- R3HDM2 (R3H domain containing 2)
- R3HDM1 (R3H domain containing 1)
- SESN2 (sestrin 2)
- ATXN10 (ataxin 10)
- SPECC1 (sperm antigen with calponin homology and coiled-coil domains 1)
- ETS2 (ETS proto-oncogene 2, transcription factor)
- DISP2 (dispatched RND transporter family member 2)
- CHAF1A (chromatin assembly factor 1 subunit A)
- UBR4 (ubiquitin protein ligase E3 component n-recognin 4)
- CAPZB (capping actin protein of muscle Z-line subunit beta)
- RALY (RALY heterogeneous nuclear ribonucleoprotein)
- GPRC5A (G protein-coupled receptor class C group 5 member A)
- MRNIP (MRN complex interacting protein)
- DENND4C (DENN domain containing 4C)
